Organism: Bos taurus
Source: Gene Ontology annotations
Aspect: molecular function
Evidence codes: IEA electronic annotation; ISS sequence or structural similarity

Genes annotated directly (2):
- IP6K2: enables, IEA
- PPIP5K1 (diphosphoinositol pentakisphosphate kinase 1): enables, ISS

GO term: inositol hexakisphosphate 5-kinase activity
Catalysis of the reaction: 1D-myo-inositol hexakisphosphate + ATP = 5-diphospho-1D-myo-inositol 1,2,3,4,6-pentakisphosphate + ADP.
Identifier: GO:0000832
Synonyms: ATP:1D-myo-inositol-hexakisphosphate 5-phosphotransferase activity
Parent terms: is a inositol hexakisphosphate kinase activity
